Organism: Mus musculus
Source: Gene Ontology annotations
Aspect: biological process
Evidence codes: IEA electronic annotation; ISO sequence orthology

Genes annotated directly (4):
- Ctns (cystinosis, nephropathic): involved in, ISO
- Mpv17l (Mpv17 transgene, kidney disease mutant-like): involved in, IEA; ISO
- Fyn (Fyn proto-oncogene, Src family tyrosine kinase): involved in, ISO; IEA
- Stat3 (signal transducer and activator of transcription 3): involved in, ISO

GO term: negative regulation of hydrogen peroxide biosynthetic process
Any process that decreases the rate, frequency or extent of hydrogen peroxide biosynthesis. The chemical reactions and pathways resulting in the formation of hydrogen peroxide (H2O2), a potentially harmful byproduct of aerobic cellular respiration which can cause damage to DNA.
Identifier: GO:0010730
Synonyms: negative regulation of hydrogen peroxide biosynthesis
Parent terms: is a negative regulation of hydrogen peroxide metabolic process; is a regulation of hydrogen peroxide biosynthetic process; is a negative regulation of reactive oxygen species biosynthetic process
Regulates: negatively regulates hydrogen peroxide biosynthetic process
